PMC3059752__F3
Homo sapiens, Harmonizome dataset PFOCR Pathway Figure Associations 2024

Knowledge-based pathway analysis (Genomatix BiblioSphere Software) indicating the network of high BMI-associated genes (Pathway Figure Optical Character Recognition, )

Study: PMC3059752
Link: https://pfocr.wikipathways.org/figures/PMC3059752__F3.html
Set type: pathway
Association: protein-pathway associations extracted from figures in published literature
Measurement: association by literature curation

Genes (10):
ANPEP, ANTXR2, EFS, INSIG1, JAG1, MAF, PDZRN3, RHOU, SFN, SOX4
